Organism: Mus musculus
Source: MSigDB 2026.2.Mm, Mammalian Phenotype Ontology

Members (282):
Dock10, Dkc1, Pole4, Dtx1, Fnip1, Aire, Unc93b1, Ctsd, Pgap3, Tnfrsf13b, Prkcd, Tnfsf13b, Trip10, Ttc7, Dlk1, Cd40, Cd72, Mfng, Trex1, Ltbr, Cd28, Trp53, Slc7a7, Hprt1, Myoz1,
C5ar1, Lair1, Traf2, Pfdn1, Syk, Sfn, Il2rg, Siglec1, Tyrobp, Lamp2, Rhof, Bach2, Fos, Becn1, Cd86, Inca1, Apoe, Polb, Prf1, Rras2, Rbm38, Cd79b, Arhgap1, Ackr3, Tnfrsf21,
Mapkapk2, Asxl1, Tbrg1, Nkx2-3, Picalm, Rel, Nedd9, Galnt1, Mtor, Ociad1, Cd209a, Nfkb1, Dclre1c, Pik3cd, Tnf, Son, Cd22, Itfg2, Cabin1, Mybl1, Cxcl13, Sh2d1a, Lrrc8a, Jak2, Asah1,
Esr1, Bcl6, Mfge8, Flt3, Scarf1, Gapt, Bub1b, Marco, Gnb1l, Cxcr2, Sash3, Jak3, Def6, Cd84, Card11, Tnfrsf11a, Tlr8, Cdkn1c, Zfpm1, Lat, Rag2, Blnk, Npy1r, Btk, St6gal1,
Runx1, Dph6, Ikzf3, Rela, Notch2, Cyp19a1, Tlr7, Efhd2, Traf6, Rragc, Pdia6, Ly6a, H2-Ab1, Bcl10, Parp14, Pi16, Bhlhe40, Dcc, Dido1, Pou2af1, Git2, Birc3, Diaph1, Lgals9, Slc4a4,
Ppt2, Wbp1l, Twsg1, Lax1, Ptprc, Cyrib, Adgrg3, Sh2d3c, Malt1, Socs1, Kif15, Rarres1, Tcirg1, Ryr2, Bcl3, Cdkn2c, Cd19, Gm5544, Pkn1, Cdkn2a, E2f2, Maml1, Ccr7, Wipf1, Arhgef1,
Ptpn2, Fgfr2, Tradd, Twist2, Cyld, Akap13, Tnfsf11, Zeb1, Mark2, Fli1, Was, Mir146, Abl1, Dck, St6galnac2, Rrm2b, Pcsk1, Abcc4, Foxp3, Mir155, Gpc3, Slc37a4, Dock11, Fas, Vhl,
Cebpb, Tnfaip8l2, Il21, Fzd9, Relb, Eps15, Stk4, Zc3h12c, Fam76b, Tom1l2, Myb, Fcmr, Phf20, Vav2, Tnfrsf1a, Gata1, Cd79a, Bmi1, Bank1, Tnip1, Arid3a, Fen1, Sh2b3, Sell, Cog6,
Dusp22, Spib, Ifng, Pnp, Sema4d, Ikzf1, Irf4, Fcamr, Lta, Fads2, Cd37, Bcl2, Nfatc2, Mitf, Mad2l1, Gt(ROSA)26Sor, Cxcr5, Psmb10, Tnfsf13, Gon4l, Traf3ip2, Abcc10, Cdkn2b, Alox15, Tgfbr3,
Icosl, Cxcr4, Cr2, Tle4, Sharpin, Ncf2, Map3k14, Grk6, Mxi1, Sppl2a, Hax1, Ighm, Npm1, S1pr2, B3gnt5, Cdh17, St3gal2, Prkdc, Apcs, Sh3bp2, Rgs13, Ahr, Dock8, Gimap5, Ltb,
Recql4, C4b, Nfkbia, Ptpn22, Cacybp, Kdelr1, Icos, Irf8, Pld4, Gabpb2, Asl, Dock2, Lyn, Cd40lg, Prkcz, Steap3, Terc, Ifnb1, Mefv, Nfkb2, Il2rb, Ncoa3, Nfkbib, Magt1, Sgpl1,
Rgs1, Bcl2l11, Tnfrsf13c, Nfkbid, Ptprj, Xrcc6, C3

Gene set: MP_ABNORMAL_SPLEEN_WHITE_PULP_MORPHOLOGY
any structural anomaly of the parenchymatous tissue of the spleen that surrounds splenic blood vessels, consists of compact masses of lymphatic cells and is where foreign material removed from the blood is used to initiate an immune reaction that results in the production of antibodies
Exact source: MP:0002357
